rRNA base methylation
Nakaseomyces glabratus CBS 138, Gene Ontology annotations

The addition of a methyl group to an atom in the nucleoside base portion of a nucleotide residue in an rRNA molecule.

Identifier: GO:0070475
Parent terms: is a rRNA methylation
Aspect: biological process
Evidence codes: IEA electronic annotation

Genes annotated directly (2):
- CAGL0B00220g: acts upstream of or within, IEA
- CAGL0E00363g: acts upstream of or within, IEA
